broad head
Mus musculus, Mouse Genome Informatics, Mammalian Phenotype annotations of single-gene genotypes

a greater ear- to -ear distance resulting in the appearance of a wide face and a flattened snout

Identifier: MP:0000346
Parent terms: is a abnormal head shape

Genes whose perturbation gives this phenotype (10):
- am (amputated): am/am PMID:7441149
- Arsb (arylsulfatase B): Arsb<tm1Cptr>/Arsb<tm1Cptr> PMID:8710849
- Bhd (broad headed): Bhd/Y; Bhd/Bhd<+>
- Cilk1 (ciliogenesis associated kinase 1): Cilk1<tm1.1Zfu>/Cilk1<tm1.1Zfu> PMID:29098359
- crf29: crf29/crf29
- Ctnnb1 (catenin beta 1): Ctnnb1<Bfc>/Ctnnb1<+> PMID:10932191
- E2f4 (E2F transcription factor 4): E2f4<tm1Jrn>/E2f4<tm1Jrn> PMID:10983977
- Gena339: Gena339/Gena339<+>
- pn (pugnose): pn/pn
- Psip1 (PC4 and SFRS1 interacting protein 1): Psip1<Gt(betageo)1Hgs>/Psip1<Gt(betageo)1Hgs> PMID:16980622
